Organism: Homo sapiens
Source: ChEA3 tissue library, circulatory
Content: genes co-expressed with the factor in samples of this tissue

Co-expressed genes (300):
ZNF616, AL109923.1, TP53BP1, DYNC2H1, HLTF, AASDH, ZNF805, SKIC3, PARG, ZNF625, ZNF148, USO1, ADAMTS6, VPS41, KDM5A, MAN1A2, EIF4B, KLHL11, AGGF1, ZNF484, AC096949.1, RGPD8, FSBP, HECTD1, ARHGAP12,
AC090094.1, AC026348.1, SEC23A, IFT70A, CRNKL1, MIB1, ASAH2B, SRGAP2C, SLC39A10, ZFYVE9, BBX, ZDBF2, ZNF417, APLF, TTC21B, SBNO1, ZBED6, GIGYF2, ZNF841, TMX2P1, RP11-611O2.3, ZZZ3, ELP2, STXBP5, ZNF845,
NRSN1, ZSCAN20, RBSN, ZNF277, MSH3, WDR48, ZRANB1, LRP6, RP11-170N16.2, RP11-231C18.3, TOPORS, SOCS6, TBC1D23, ATP7B, RUFY1, CHD6, RP11-47F1.1, NBAS, CAND1, SCAMP1, FAM114A1, ECPAS, SLC2A3P1, RP11-635N19.2, DPYSL2,
KLHL36, DDX50, RGS9, FBXO38, TRIM23, ASCC3, MSANTD4, COPB2, YPEL4, BIVM-ERCC5, CEP120, ZNF143, ZNF45, FBXO8, RP11-467J12.3, CPD, ZNF322, BTAF1, AC004945.1, RP11-81B10.2, CDKL4, EEF1B2P3, PMS2, CCNG1, C10orf53,
RIMBP3, RP11-545M17.2, ALDH8A1, RPS2P44, BCAT1, PMS2P3, ITGB1P1, TTC3, NXPE1, ZNF184, EIF4A2, MED23, MAP3K4, LTN1, NSFP1, AC092835.2, SPAM1, PIBF1, SMARCE1P1, ZNF304, ATP11C, SPART, PLEKHG6, TRIP11, RP11-432B6.3,
LSM1P1, DSE, SNX25, RPL13AP5, TRAPPC11, INVS, SERF1AP1, TGS1, ERCC6, ZSCAN23, TMF1, STAG1, TREML2, OR52A5, SRGAP2D, GOPC, DZIP1, APELA, BBS7, SEL1L, MIA3, ATP1B1P1, TRIM2, IMPACT, SMG1P6,
IFT172, RTL1, RPEP1, ZBTB1, ZNF112, ABCA1, RP11-296O14.2, MTND1P9, BLID, LCA5, HSD11B1, RP11-15E18.5, CSDE1, ZNF354C, DHX40, USP47, CYP20A1, DNM1P47, MME, USP9X, PMS1, RP11-1070B7.3, RPGRIP1L, ZNF460, LARS1,
ANKRD28, EPRS1, ACSL3, TCP11L2, IFT74, MKRN5P, SNX14, ZRANB3, RAB3GAP2, UBR2, GALK2, TUT7, HBS1L, EXOC4, FTH1P24, FBXW7, TRIM17, MPDZ, RP11-175B9.2, ETAA1, LACC1, ANKIB1, ZNF461, FER1L6, RPS3P2,
MTIF2, RP11-613M10.8, CTB-159G17.4, ZNF248, TMEM263, TRPC1, TPR, AC127070.1, ZNF658, DSTYK, ERCC6L2, PTPN13, WDFY1, SAR1A, THOC2, CCPG1, ADAM10, TNPO1P1, PRKD3, RP11-486G15.1, DOP1A, DPRXP1, AC006355.3, CEP162, NDUFB4P1,
VPS50, APPBP2, TOGARAM1, RNF20, INTS8, ERGIC2, CEP290, AC003989.4, DOCK1, WDR11, UGGT2, PLA2R1, AP004289.1, ANKMY2, RP11-159D12.5, GOLGA3, WDR89, ZFP30, UBA6, ACTR8, BNIP2, REST, SERAC1, ZNF281, ANKRA2,
AC079781.5, CTB-79E8.3, STEAP2, HCFC2, EIF2AK3, NDUFA9P1, KRT8P46, SLC2A3P4, UBE2D3P3, FRG1HP, RP11-445J14.1, ZNF510, RP11-451H23.1, RP11-674I16.1, RPL23AP7, HBP1, RP11-956A19.1, SLC4A7, WARS2, ZNF816, SYAP1, PPP4R2, SEC31A, ZNF160, PSD3,
ZEB1, DPYD, TCF20, HEATR5A, ANKRD26, PHF14, OR7E13P, PPFIA1, FAT1, ZNF252P, LMAN1, NTN3, DMXL1, RP4-777O23.3, WAPL, ZNF607, ZNF132, PIGCP1, SIX4, TAS2R42, RP4-620E11.4, PTGFR, EDEM3, RHOT1, NIN

Transcription factor: ZNF221 (zinc finger protein 221)
